Organism: Homo sapiens
Source: miEAA, miRWalk GO mature

microRNAs (18):
hsa-miR-99a-5p, hsa-miR-92b-5p, hsa-miR-335-5p, hsa-miR-30a-5p, hsa-miR-103a-3p, hsa-let-7a-5p, hsa-miR-503-5p, hsa-let-7f-5p, hsa-miR-16-5p, hsa-miR-361-5p, hsa-miR-106a-5p, hsa-miR-92b-3p, hsa-let-7b-5p, hsa-miR-125a-5p, hsa-miR-615-3p, hsa-miR-193b-3p, hsa-miR-324-3p, hsa-miR-1301-3p

microRNA set: GO0006554 lysine catabolic process
